Gene list: Mesenchymal Stem cell:Umbilical Vein
Species: Homo sapiens
Database: Enrichr library CellMarker Augmented 2021
Set type: marker genes of a cell type
Resource: http://biocc.hrbmu.edu.cn/CellMarker/

Genes (102):
A2M ABCA8 ABI3BP ACTA2 ACVRL1 ADAM33 ADAMTS2 ADAMTS5 ADGRF5 ADGRL4 AEBP1 ANGPTL2 APLNR AQP1 ARHGEF15 ASPN BGN C1QTNF5 C1R C1S CALCRL CCDC80 CCL21 CD248 CD34
CDH11 CDH5 CFH CLEC14A COL14A1 COL15A1 COL1A2 COL3A1 COL6A3 COX7A1 CXCL12 CYBRD1 CYYR1 DAB2 DCN DPT ECM2 ECSCR ELN EMCN ENG ERG FAP FBLN2 FBLN5
FBN1 FGD5 FILIP1L FMOD FNDC1 GALNT15 GGT5 GJA4 IGFBP7 IL33 ISLR ITGA1 ITGB1 KDR LAMA2 LAMA4 LDB2 LRRC32 LUM LYVE1 MEDAG MFAP4 MMP2 MRGPRF MXRA5
MYCT1 MYLK NNMT PDGFRA PDGFRB PLVAP PODN POSTN PRRX1 PTPRC RHOJ ROBO4 SERPING1 SGCD SHROOM4 SLIT3 SPARC SYNPO2 TAGLN TEK THBS2 THY1 TIE1 TNS1 VCAM1
VSTM4 VWF
